microRNA set: SYNPO2L
Species: Homo sapiens
Database: miEAA, miRTarBase mature

microRNAs (80):
hsa-miR-1-3p, hsa-miR-106a-5p, hsa-miR-106b-5p, hsa-miR-1193, hsa-miR-122-5p, hsa-miR-1234-3p, hsa-miR-1304-3p, hsa-miR-143-5p, hsa-miR-150-5p, hsa-miR-17-5p, hsa-miR-186-3p, hsa-miR-193b-5p, hsa-miR-20a-5p, hsa-miR-20b-5p, hsa-miR-216a-5p, hsa-miR-2276-3p, hsa-miR-2392, hsa-miR-302a-3p, hsa-miR-302b-3p, hsa-miR-302c-3p, hsa-miR-302d-3p, hsa-miR-302e, hsa-miR-3135a, hsa-miR-3135b, hsa-miR-3152-3p,
hsa-miR-3170, hsa-miR-331-5p, hsa-miR-342-3p, hsa-miR-3652, hsa-miR-3681-5p, hsa-miR-372-3p, hsa-miR-373-3p, hsa-miR-4297, hsa-miR-4430, hsa-miR-4460, hsa-miR-4485-5p, hsa-miR-4524b-3p, hsa-miR-4650-5p, hsa-miR-4662a-5p, hsa-miR-4676-5p, hsa-miR-4678, hsa-miR-4707-3p, hsa-miR-4727-3p, hsa-miR-4731-5p, hsa-miR-504-3p, hsa-miR-5089-5p, hsa-miR-5093, hsa-miR-512-3p, hsa-miR-519d-3p, hsa-miR-520a-3p,
hsa-miR-520b-3p, hsa-miR-520c-3p, hsa-miR-520d-3p, hsa-miR-520e-3p, hsa-miR-520g-3p, hsa-miR-520h, hsa-miR-526b-3p, hsa-miR-5581-5p, hsa-miR-5589-5p, hsa-miR-5693, hsa-miR-5698, hsa-miR-575, hsa-miR-6077, hsa-miR-619-5p, hsa-miR-6499-3p, hsa-miR-6506-5p, hsa-miR-6722-5p, hsa-miR-6736-3p, hsa-miR-6768-5p, hsa-miR-6778-3p, hsa-miR-6787-3p, hsa-miR-6849-5p, hsa-miR-6855-5p, hsa-miR-6858-3p, hsa-miR-6880-3p,
hsa-miR-6890-3p, hsa-miR-6890-5p, hsa-miR-7107-5p, hsa-miR-8485, hsa-miR-93-5p
